# PMC6834604-41598 2019 52627 MOESM1 ESM.docx-0-Table S1 List Of Known Genes Significantly Up-Regulated More Than 1 5-Fold In siAtg5 7- Compared To siNC-transfected HTM Cells

Organism: Homo sapiens
Source: Enrichr library Rummagene signatures
Set type: gene sets mined from supplementary tables of open-access papers
Resource: https://rummagene.com/

Labelled up (270):
IGFBP3, PHF5A, LMO3, S1PR1, TLK2, RFPL4AL1, SLC39A8, NIPSNAP3A, HAPLN1, SLC46A3, PRPS1, MAP2, LONP2, PDE4D, OLFML2B, LIN7A, SLC5A3, ZDHHC7, DNAI3, PDSS2, NEGR1, TMEM167B, CFHR3, ID1, ATPSCKMT,
RAB3GAP1, MFSD1, HMCN1, XAF1, CEP20, GPR39, PDE8A, CCDC43, IFIT1, ZNF426, FGF5, CRYAB, GBP2, PRDX4, APOL1, ENDOD1, CDH2, EDEM3, PAQR5, ATM, DNAJB9, SCG2, FKBP7, FGF7, HSDL2,
MFN1, ALLC, FAT1, FKBP14, BTAF1, TXNDC12, SCN2A, CFHR4, CEMIP2, NOLC1, IFI44, ZDHHC18, DPP4, KDM2A, CYCS, TMEM216, DDX28, TM2D3, DSE, FAM32A, STX12, SULF1, TOMM22, DIO2, SPCS3,
RBM18, PDGFRL, GALNT5, MGLL, TPM4, CCN1, RFPL2, ZNF880, TLR3, ERO1A, CDK14, STAT1, IFIT3, PERP, TRAPPC6B, MX2, ANXA7, MAPK6, GUCY1A1, ERG, STX2, LDB2, IFI44L, KCNRG, CALCOCO2,
CYP1B1, ZNF429, SLC33A1, TAF13, TRAPPC2, PHACTR2, STAT2, UBE2L6, TMEM33, TXNDC15, ITPR2, ARHGEF9, TFPI2, ANG, RFPL1, GBP3, SMOC1, EXTL2, PDGFD, TM2D1, CALCRL, CMKLR1, IFIT2, DZIP3, OAS1,
ISCA1, DPY19L1, LYPD1, CFHR2, ZNF45, MESD, SNRK, PCDH10, SBDS, ZKSCAN1, IGFBP5, EXOC2, POFUT4, NCK1, AHCYL2, EDNRA, CEMIP, RSAD2, POGLUT3, NDUFB5, KLHL15, XPC, IFIT1B, COX15, DYNLT3,
CD164, PRUNE2, ENPP1, PDCD6, PTN, RNASEL, RFPL4A, SHC4, UBQLN3, EIF4A2, CFH, PLPP1, GPC4, FPGT, PDE3A, DOCK1, LSAMP, CHRNA6, NDUFA5, DENND5A, FGL2, IGFBP4, MOSPD2, COL3A1, ELP1,
TMEM45A, ZNF267, SPTLC1, YIPF6, RMDN2, PARP9, G3BP2, ZNF484, TRIM69, YIPF4, CFHR1, GMNC, DBT, SLC17A5, NIPSNAP3B, COL5A2, TGFB2, HMG20A, TMEM41B, SLC12A2, PPIC, TMEM117, OAS2, RWDD4, PTGS1,
KLHL13, MICAL2, POLR2C, IL7, NDUFS2, ADAMTS9, P4HA3, OGFR, ADAMTS5, MBTPS1, TMX3, ELOA, PCOLCE2, TFRC, CASP7, ITGAV, KCTD16, SETD7, TSC22D1, SAMHD1, MX1, ANXA4, ZNF664, NUDCD3, HHIP,
PKD2, APOL2, MR1, SDF2, B4GALT1, HAS2, HSPA4L, TMEM267, BAMBI, UFSP2, RPL22L1, ATF1, LAP3, DDX60, RFPL3, TMED9, INPP5F, RNASE4, BDH2, HDAC1, SLC39A9, LMBRD1, DTX3L, ARHGAP42, MGAT5,
GLCE, GPR176, ECM2, SLC39A7, DPY19L3, GANAB, MTM1, ZNF268, ARL14EP, CCPG1, MRFAP1, GLYATL3, GBP1, TMEM47, TIPRL, MRFAP1L1, RMDN1, BLOC1S6, CDS2, TMEM39A

Study: PMC6834604
